# telomere maintenance

Organism: Homo sapiens
Source: Harmonizome dataset GO Biological Process Annotations 2025
Set type: biological process
Association: gene-biological process associations from curated gene annotations
Measurement: association by literature curation

Any process that contributes to the maintenance of proper telomeric length and structure by affecting and monitoring the activity of telomeric proteins and the length of telomeric DNA. These processes includes those that shorten and lengthen the telomeric DNA sequences. (Gene Ontology, GO_0000723)

Genes (73):
- BLM (BLM RecQ like helicase)
- ZNF827 (zinc finger protein 827)
- APEX1 (apurinic/apyrimidinic endodeoxyribonuclease 1)
- RAD50 (RAD50 double strand break repair protein)
- NFRKB (nuclear factor related to kappaB binding protein)
- ACTR5 (actin related protein 5)
- SHLD2 (shieldin complex subunit 2)
- TINF2 (TERF1 interacting nuclear factor 2)
- TERF1 (telomeric repeat binding factor 1)
- RPA3 (replication protein A3)
- PARP1 (poly(ADP-ribose) polymerase 1)
- LTO1 (LTO1 maturation factor of ABCE1)
- ZSCAN4 (zinc finger and SCAN domain containing 4)
- TEP1 (telomerase associated protein 1)
- PPP1CA (protein phosphatase 1 catalytic subunit alpha)
- RAD51D (RAD51 paralog D)
- PRKDC (protein kinase, DNA-activated, catalytic subunit)
- INO80D (INO80 complex subunit D)
- ZNF365 (zinc finger protein 365)
- CTC1 (CST telomere replication complex component 1)
- NHEJ1 (non-homologous end joining factor 1)
- STN1 (STN1 subunit of CST complex)
- POLR1B (RNA polymerase I subunit B)
- INO80E (INO80 complex subunit E)
- SMC6 (structural maintenance of chromosomes 6)
- DCLRE1C (DNA cross-link repair 1C)
- XRCC6 (X-ray repair cross complementing 6)
- RAD51 (RAD51 recombinase)
- TERF2 (telomeric repeat binding factor 2)
- PTGES3 (prostaglandin E synthase 3)
- MRE11 (MRE11 double strand break repair nuclease)
- UCHL5 (ubiquitin C-terminal hydrolase L5)
- INO80B (INO80 complex subunit B)
- TEN1 (TEN1 subunit of CST complex)
- RECQL4 (RecQ like helicase 4)
- XRCC5 (X-ray repair cross complementing 5)
- TERF2IP (TERF2 interacting protein)
- HUS1 (HUS1 checkpoint clamp component)
- DNA2 (DNA replication helicase/nuclease 2)
- ACD (ACD shelterin complex subunit and telomerase recruitment factor)
- RTEL1 (regulator of telomere elongation helicase 1)
- RUVBL1 (RuvB like AAA ATPase 1)
- POT1 (protection of telomeres 1)
- MAD2L2 (mitotic arrest deficient 2 like 2)
- ACTR8 (actin related protein 8)
- SERPINA2 (serpin family A member 2 (gene/pseudogene))
- INO80 (INO80 complex ATPase subunit)
- SMC5 (structural maintenance of chromosomes 5)
- RUVBL2 (RuvB like AAA ATPase 2)
- ARTN (artemin)
- ERCC4 (ERCC excision repair 4, endonuclease catalytic subunit)
- XRCC3 (X-ray repair cross complementing 3)
- SHLD3 (shieldin complex subunit 3)
- DCLRE1B (DNA cross-link repair 1B)
- WRN (WRN RecQ like helicase)
- ZBTB48 (zinc finger and BTB domain containing 48)
- SP100 (SP100 nuclear body protein)
- PARP3 (poly(ADP-ribose) polymerase family member 3)
- MCRS1 (microspherule protein 1)
- HUS1B (HUS1 checkpoint clamp component B)
- NSMCE2 (NSE2 SUMO ligase component of SMC5/6 complex)
- TFPT (TCF3 fusion partner)
- YY1 (YY1 transcription factor)
- POLR1A (RNA polymerase I subunit A)
- FBXO4 (F-box protein 4)
- ACTL6A (actin like 6A)
- LRIF1 (ligand dependent nuclear receptor interacting factor 1)
- CDK2 (cyclin dependent kinase 2)
- INO80C (INO80 complex subunit C)
- SLX1A (structure-specific endonuclease subunit SLX1A)
- ATM (ATM serine/threonine kinase)
- TERT (telomerase reverse transcriptase)
- SHLD1 (shieldin complex subunit 1)

Link: http://amigo.geneontology.org/amigo/term/GO:0000723
